# Parainfluenza virus 5 fusion protein (gene: F)

Organism: Homo sapiens
Source: Enrichr library Virus-Host PPI P-HIPSTer 2020
Set type: human proteins that interact, or are predicted to interact, with a virus or viral protein
Resource: http://phipster.org/

Genes (14):
ARHGEF38, C4BPA, LIG4, LIN7B, MAFF, OCLN, OR10H3, OR51G1, PRC1, RCOR1, SPTBN1, STK3, VAMP2, YWHAB
